Organism: Mus musculus
Source: Gene Ontology annotations
Aspect: molecular function
Evidence codes: IEA electronic annotation; ISO sequence orthology; ISS sequence or structural similarity

Genes annotated directly (3):
- Slc29a1 (solute carrier family 29 (nucleoside transporters), member 1): enables, IEA; ISO
- Slc29a2 (solute carrier family 29 (nucleoside transporters), member 2): enables, ISS; IEA; ISO
- Slc43a3 (solute carrier family 43, member 3): enables, ISS; IEA; ISO

GO term: adenine transmembrane transporter activity
Enables the transfer of adenine, 6-aminopurine, from one side of a membrane to the other.
Identifier: GO:0015207
Parent terms: is a purine nucleobase transmembrane transporter activity
